# liver development (GO:0001889)

Organism: Homo sapiens
Source: miEAA, GO Annotations indirect mature

microRNAs (390):
hsa-miR-3190-3p, hsa-miR-29c-5p, hsa-miR-497-5p, hsa-miR-8081, hsa-miR-570-5p, hsa-miR-597-3p, hsa-miR-4695-5p, hsa-miR-1284, hsa-miR-4506, hsa-miR-888-5p, hsa-miR-433-3p, hsa-miR-513a-5p, hsa-miR-22-3p, hsa-miR-548aq-3p, hsa-miR-101-3p, hsa-miR-1226-3p, hsa-miR-373-5p, hsa-miR-524-5p, hsa-miR-4311, hsa-miR-6761-5p, hsa-miR-185-5p, hsa-miR-1182, hsa-miR-4470, hsa-miR-6501-5p, hsa-miR-7107-5p,
hsa-miR-4721, hsa-miR-30e-3p, hsa-miR-423-5p, hsa-miR-6873-5p, hsa-miR-27b-3p, hsa-miR-3658, hsa-miR-4680-5p, hsa-miR-548ay-3p, hsa-miR-548ai, hsa-miR-6873-3p, hsa-miR-6875-5p, hsa-miR-3150a-3p, hsa-miR-552-3p, hsa-miR-125b-5p, hsa-miR-125a-3p, hsa-miR-7515, hsa-miR-6769b-3p, hsa-miR-6866-3p, hsa-miR-4796-3p, hsa-miR-193a-5p, hsa-miR-30a-3p, hsa-miR-6749-3p, hsa-miR-6867-5p, hsa-miR-4701-3p, hsa-let-7i-5p,
hsa-miR-562, hsa-miR-527, hsa-miR-939-5p, hsa-miR-6817-3p, hsa-miR-6126, hsa-miR-4258, hsa-miR-4694-3p, hsa-miR-6797-5p, hsa-miR-139-5p, hsa-miR-128-3p, hsa-miR-1-5p, hsa-miR-188-5p, hsa-miR-370-3p, hsa-miR-4511, hsa-miR-548az-5p, hsa-miR-342-3p, hsa-miR-583, hsa-miR-92a-2-5p, hsa-miR-2681-5p, hsa-miR-650, hsa-miR-30d-3p, hsa-miR-297, hsa-miR-6758-5p, hsa-miR-3175, hsa-miR-3661,
hsa-miR-7843-3p, hsa-let-7f-5p, hsa-miR-6813-3p, hsa-miR-1276, hsa-miR-4657, hsa-miR-4426, hsa-miR-493-5p, hsa-miR-5586-3p, hsa-miR-670-5p, hsa-miR-6886-5p, hsa-miR-6760-3p, hsa-miR-320a-3p, hsa-miR-567, hsa-miR-2276-5p, hsa-miR-885-3p, hsa-miR-367-5p, hsa-miR-144-3p, hsa-miR-21-5p, hsa-miR-3616-5p, hsa-miR-4500, hsa-miR-4432, hsa-miR-5008-3p, hsa-miR-320b, hsa-miR-33a-5p, hsa-miR-144-5p,
hsa-miR-192-5p, hsa-miR-5196-5p, hsa-miR-335-5p, hsa-miR-7111-3p, hsa-miR-6856-5p, hsa-miR-10b-5p, hsa-miR-27a-3p, hsa-miR-6814-3p, hsa-miR-127-3p, hsa-miR-744-3p, hsa-miR-483-5p, hsa-miR-148a-3p, hsa-miR-4795-3p, hsa-miR-218-2-3p, hsa-miR-1277-5p, hsa-miR-4656, hsa-miR-98-5p, hsa-miR-548ah-3p, hsa-miR-24-3p, hsa-miR-493-3p, hsa-miR-4423-5p, hsa-miR-4491, hsa-miR-765, hsa-miR-4691-5p, hsa-miR-186-3p,
hsa-miR-5589-3p, hsa-miR-33b-5p, hsa-miR-548at-3p, hsa-miR-454-3p, hsa-miR-548am-3p, hsa-miR-744-5p, hsa-miR-198, hsa-miR-200a-5p, hsa-miR-3184-5p, hsa-miR-3681-3p, hsa-miR-6852-5p, hsa-miR-7157-3p, hsa-miR-152-5p, hsa-miR-6833-5p, hsa-miR-675-3p, hsa-miR-9-5p, hsa-let-7c-3p, hsa-miR-8089, hsa-miR-759, hsa-let-7a-5p, hsa-miR-369-5p, hsa-miR-4458, hsa-miR-582-5p, hsa-miR-6882-5p, hsa-miR-328-5p,
hsa-miR-182-5p, hsa-miR-520h, hsa-miR-500b-3p, hsa-miR-520d-5p, hsa-miR-548t-3p, hsa-miR-6838-5p, hsa-miR-3924, hsa-miR-6881-3p, hsa-miR-767-3p, hsa-miR-5702, hsa-miR-4472, hsa-miR-3976, hsa-miR-548as-3p, hsa-miR-374a-5p, hsa-miR-4723-3p, hsa-miR-1249-5p, hsa-miR-877-5p, hsa-miR-324-5p, hsa-miR-26b-5p, hsa-miR-7106-5p, hsa-miR-124-3p, hsa-miR-6715a-3p, hsa-miR-3124-3p, hsa-let-7e-5p, hsa-miR-1295b-5p,
hsa-miR-548t-5p, hsa-miR-6877-3p, hsa-miR-377-3p, hsa-miR-424-5p, hsa-miR-6743-5p, hsa-let-7g-3p, hsa-miR-578, hsa-miR-1343-5p, hsa-miR-6887-5p, hsa-miR-1270, hsa-miR-196b-5p, hsa-miR-3151-3p, hsa-miR-31-5p, hsa-miR-548ae-3p, hsa-miR-140-3p, hsa-miR-548ag, hsa-miR-4644, hsa-miR-93-5p, hsa-miR-1912-3p, hsa-miR-6507-3p, hsa-miR-330-3p, hsa-miR-4469, hsa-let-7c-5p, hsa-miR-34b-5p, hsa-miR-34a-5p,
hsa-miR-15b-5p, hsa-miR-106b-5p, hsa-miR-449a, hsa-miR-8075, hsa-miR-514a-5p, hsa-miR-193b-3p, hsa-miR-4670-3p, hsa-miR-548an, hsa-miR-1303, hsa-miR-576-3p, hsa-miR-410-3p, hsa-miR-4753-3p, hsa-miR-519d-5p, hsa-miR-216a-3p, hsa-miR-492, hsa-miR-320c, hsa-miR-7109-5p, hsa-miR-4688, hsa-miR-3692-3p, hsa-miR-425-5p, hsa-miR-186-5p, hsa-miR-190a-3p, hsa-miR-18a-3p, hsa-miR-133b, hsa-miR-466,
hsa-miR-196a-5p, hsa-miR-3612, hsa-miR-6722-3p, hsa-miR-6739-5p, hsa-miR-3973, hsa-miR-670-3p, hsa-miR-545-5p, hsa-miR-7161-5p, hsa-miR-3183, hsa-miR-202-3p, hsa-miR-129-1-3p, hsa-miR-4787-3p, hsa-miR-548u, hsa-miR-4429, hsa-miR-15a-5p, hsa-miR-199a-3p, hsa-miR-449c-5p, hsa-miR-92b-3p, hsa-let-7g-5p, hsa-miR-9500, hsa-miR-3690, hsa-miR-6792-3p, hsa-miR-937-5p, hsa-miR-1207-5p, hsa-miR-19b-3p,
hsa-miR-6876-5p, hsa-miR-4802-5p, hsa-let-7a-2-3p, hsa-miR-631, hsa-miR-590-3p, hsa-miR-129-5p, hsa-miR-23b-3p, hsa-miR-324-3p, hsa-miR-34b-3p, hsa-miR-7856-5p, hsa-miR-6763-5p, hsa-miR-223-5p, hsa-miR-149-5p, hsa-miR-6764-5p, hsa-miR-620, hsa-miR-7851-3p, hsa-miR-20a-3p, hsa-miR-652-3p, hsa-miR-541-5p, hsa-miR-548aa, hsa-miR-7157-5p, hsa-miR-4700-5p, hsa-miR-330-5p, hsa-miR-548ap-3p, hsa-miR-627-5p,
hsa-miR-3148, hsa-miR-3121-3p, hsa-miR-148b-3p, hsa-miR-6721-5p, hsa-miR-182-3p, hsa-miR-6864-5p, hsa-miR-4446-3p, hsa-miR-4667-5p, hsa-miR-6798-5p, hsa-miR-449b-5p, hsa-miR-489-3p, hsa-miR-5192, hsa-miR-17-5p, hsa-miR-4531, hsa-miR-6736-5p, hsa-miR-137-3p, hsa-miR-1238-3p, hsa-miR-7845-5p, hsa-miR-34a-3p, hsa-miR-6819-3p, hsa-miR-29c-3p, hsa-miR-6872-5p, hsa-miR-6885-5p, hsa-miR-340-5p, hsa-miR-548x-3p,
hsa-miR-361-5p, hsa-miR-656-3p, hsa-miR-331-3p, hsa-miR-4455, hsa-miR-573, hsa-miR-6892-3p, hsa-miR-520g-3p, hsa-miR-7110-3p, hsa-miR-548p, hsa-miR-4447, hsa-miR-6737-3p, hsa-miR-518a-5p, hsa-miR-215-5p, hsa-miR-548aj-3p, hsa-miR-4635, hsa-miR-8070, hsa-miR-130b-5p, hsa-miR-4482-3p, hsa-miR-107, hsa-miR-548j-3p, hsa-miR-136-3p, hsa-miR-4647, hsa-miR-6780a-3p, hsa-miR-200b-5p, hsa-miR-4306,
hsa-miR-4763-3p, hsa-miR-490-5p, hsa-miR-616-5p, hsa-miR-19a-3p, hsa-miR-126-5p, hsa-miR-3615, hsa-miR-103a-3p, hsa-miR-1208, hsa-miR-486-3p, hsa-miR-3174, hsa-miR-6795-5p, hsa-miR-320d, hsa-miR-6825-5p, hsa-miR-3126-5p, hsa-miR-4476, hsa-miR-206, hsa-miR-214-3p, hsa-miR-3156-5p, hsa-miR-802, hsa-miR-6515-5p, hsa-miR-4742-3p, hsa-miR-5692a, hsa-miR-5011-5p, hsa-miR-574-5p, hsa-miR-550b-3p,
hsa-miR-4638-3p, hsa-miR-4310, hsa-miR-382-3p, hsa-miR-4747-5p, hsa-miR-16-5p, hsa-miR-1909-3p, hsa-miR-30a-5p, hsa-miR-130a-3p, hsa-miR-193a-3p, hsa-miR-195-5p, hsa-miR-127-5p, hsa-miR-181a-5p, hsa-miR-4501, hsa-let-7b-5p, hsa-miR-155-5p, hsa-miR-1-3p, hsa-miR-1304-3p, hsa-miR-218-5p, hsa-let-7d-5p, hsa-miR-4662b, hsa-miR-3928-3p, hsa-miR-4639-5p, hsa-miR-642a-5p, hsa-miR-4328, hsa-miR-1262,
hsa-miR-432-5p, hsa-miR-1257, hsa-miR-138-5p, hsa-miR-1915-3p, hsa-miR-409-3p, hsa-miR-625-3p, hsa-miR-6786-5p, hsa-miR-526b-5p, hsa-miR-34c-5p, hsa-miR-512-3p, hsa-miR-548ba, hsa-miR-129-2-3p, hsa-miR-4666a-5p, hsa-miR-371b-5p, hsa-miR-152-3p
